GO term: endosome to lysosome transport via multivesicular body sorting pathway
Species: Danio rerio
Database: Gene Ontology annotations
Description: The directed movement of substances from endosomes to lysosomes by a pathway in which molecules are sorted into multivesicular bodies, which then fuse with the lysosome.
Identifier: GO:0032510
Synonyms: endosome to lysosome transport via MVB sorting pathway
Parent terms: is a endosome to lysosome transport; is a endosome transport via multivesicular body sorting pathway
Aspect: biological process
Evidence codes: IBA biological aspect of ancestor; ISS sequence or structural similarity

Genes annotated directly (2):
- vcp (valosin containing protein): involved in, ISS
- mvb12a (multivesicular body subunit 12A): involved in, IBA
